# PMC1183194__F5

Organism: Homo sapiens
Source: Harmonizome dataset PFOCR Pathway Figure Associations 2024
Set type: pathway
Association: protein-pathway associations extracted from figures in published literature
Measurement: association by literature curation

Pathway-analyses based on decreased (green) and increased (red) genes detected in fibrosarcoma cells after 24 h treatment with doxorubicin (Pathway Figure Optical Character Recognition, )

Genes (16):
LMNA, DFFA, BIRC2, CASP3, CASP4, CASP7, CYC1, CASP1, CASP9, GZMB, APP, APAF1, CASP2, LMNB1, DFFB, CASP6

Study: PMC1183194
Link: https://pfocr.wikipathways.org/figures/PMC1183194__F5.html
